GO term: blue light signaling pathway
Species: Homo sapiens
Database: Gene Ontology annotations
Description: The series of molecular signals initiated upon sensing of blue light by photoreceptor molecule, at a wavelength between 400nm and 470nm.
Identifier: GO:0009785
Synonyms: blue light signalling pathway
Parent terms: is a intracellular receptor signaling pathway; is a cellular response to blue light
Aspect: biological process
Evidence codes: NAS non-traceable author statement

Genes annotated directly (2):
- CRY1 (cryptochrome circadian regulator 1): involved in, NAS PMID:8909283
- CRY2 (cryptochrome circadian regulator 2): involved in, NAS PMID:8909283
